TIMP1 (Homo sapiens): relations recorded in curated interaction databases

TIMP1 interacts with ATF2 (BIND) [PMID 15546613]; CCDC6 (BioGRID) [PMID 33961781]; CD63 (IntAct/BioGRID/HPRD) [PMID 16917503, 24635319, 28030805, 29523123]; CD82 (IntAct) [PMID 28030805]; CHST10 (BioGRID) [PMID 33961781]; CST1 (BioGRID) [PMID 36369321]; CST11 (BioGRID) [PMID 33961781]; CTCF (BIND) [PMID 15669143]; DDX39A (BioGRID) [PMID 32393512]; E2F1 (BIND) [PMID 11799066, 11799067]; E2F2 (BIND) [PMID 11799066]; E2F3 (BIND) [PMID 11799066]; E2F4 (BIND) [PMID 11799066, 11799067, 15525513, 15782160]; ECH1 (IntAct/BioGRID/HPRD) [PMID 16169070]; EEF1B2 (IntAct/BioGRID/HPRD) [PMID 16169070]; EGFR (BioGRID) [PMID 35384245]; ERBB2 (BioGRID) [PMID 33961781]; EZH2 (BioGRID) [PMID 36517590]; FBXO2 (BioGRID) [PMID 33961781]; FBXO6 (BioGRID) [PMID 22268729, 32409323, 33961781]; FGFR2 (IntAct/BioGRID) [PMID 28514442, 33961781]; GGH (BioGRID) [PMID 33961781]; H3-3A (BIND) [PMID 15669143]; H3-3B (BIND) [PMID 15669143]; IGFBP1 (IntAct/BioGRID) [PMID 28514442, 33961781].
TIMP1 interacts with IL12RB1 (BioGRID) [PMID 33961781]; JUN (BIND) [PMID 15546613]; KLK5 (BioGRID) [PMID 33961781]; KRT35 (BioGRID) [PMID 33961781]; LRP1 (HPRD) [PMID 11279011]; LY86 (BioGRID) [PMID 33961781]; MMP1 (DIP/BioGRID/HPRD) [PMID 9063449]; MMP10 (IntAct/BioGRID) [PMID 28514442, 33961781]; MMP14 (IntAct/BioGRID) [PMID 8804434, 26264872, 32814053]; MMP2 (HPRD) [PMID 12475252]; MMP3 (BIND/BioGRID/HPRD) [PMID 8535233, 9288970, 12834347]; MMP9 (IntAct/BioGRID/HPRD) [PMID 11279011, 24330623, 28514442, 33961781]; MYOC (BioGRID/HPRD) [PMID 16289162]; NCR3 (BioGRID) [PMID 33961781]; NTRK3 (IntAct/BioGRID) [PMID 35384245]; PCM1 (BioGRID) [PMID 33961781]; POLR2A (BIND) [PMID 15899964]; RBL1 (BIND) [PMID 11799066]; RBL2 (BIND) [PMID 11799066, 15525513]; RECQL5 (IntAct/BioGRID/HPRD) [PMID 16169070]; RET (BioGRID) [PMID 33961781]; SDF2L1 (BioGRID) [PMID 33961781]; SLC37A4 (BioGRID) [PMID 33961781]; SUMO2 (IntAct) [PMID 16169070]; TAF1 (BIND) [PMID 15899964].
TIMP1 interacts with TGOLN2 (BioGRID) [PMID 35696571]; TMEM87A (BioGRID) [PMID 33961781]; TSHR (BioGRID) [PMID 33961781]; ZBTB16 (BioGRID) [PMID 17340613].
TIMP1 is in a complex with LRP1 (CORUM) [PMID 11279011]; MMP9 (CORUM) [PMID 11279011].